# OSR2 (odd-skipped related transciption factor 2) (part 3 of 3)

Organism: Homo sapiens
Source: UniBind robust binding sites
Method: ChIP-seq peaks with a well-placed motif match, within 1000 bases of a transcription start site; from most of the collection's experiments

Genes with a site, most supported first, continued:
MALT1-AS1 VPS4B RTTN LOC105372180 ZNF236 MBP CTDP1 CTDP1-DT AC068473.5 PARD6G-AS1 BSG TMEM259 RNU6-2 ABCA7 ARHGAP45 NDUFS7 GAMT UQCR11 ENSG00000267059 DOT1L AC092068.2 AC006538.3 SLC39A3 ENSG00000267001 THOP1
ENSG00000288906 ENSG00000266989 ATCAY PIAS4 SH3GL1 ENSG00000290068 ARRDC5 LOC105372253 PTPRS NDUFA11 VMAC ENSG00000267314 ENSG00000267740 CAPS AC104532.2 RFX2 PSPN TUBB4A TRIP10 GPR108 MIR6791 PNPLA6 EVI5L SNAPC2 ELAVL1
AC022146.2 OLFM2 AC020931.1 EIF3G S1PR2 MRPL4 ICAM4 ICAM5 ICAM4-AS1 PDE4A KEAP1 SLC44A2 ILF3 YIPF2 LDLR RAB3D CCDC159 TMEM205 SWSAP1 AC024575.1 EPOR ZNF833P ENSG00000289985 ZNF441 ZNF433-AS1
ENSG00000286098 ZNF433 ZNF44 ZNF799 ENSG00000268744 ZNF443 ENSG00000268870 ENSG00000196826 ZNF564 ZNF791 ZNF490 DHPS ENSG00000285589 GET3 MIR5684 MAST1 RTBDN SYCE2 NACC1 AC011446.3 C19orf53 AC008686.1 PRKACA SMIM46 LOC124904642
ADGRL1 AC011509.3 ADGRE5 TECR DNAJB1 MIR639 ADGRE2 EPHX3 AKAP8 AC005785.1 TPM4 RAB8A AP1M1 AC020911.3 KLF2-DT USE1 AC010463.3 ANO8 GTPBP3 BST2 BISPR KCNN1 ARRDC2 IQCN GDF15
ISYNA1 KXD1 REX1BD CRTC1 ENSG00000288837 ENSG00000064489 RFXANK ENSG00000213999 BORCS8 ZNF66 BRI3BPP1 LINC00662 LINC02987 AC093074.1 POP4 C19orf12 ENSG00000289030 AC008507.2 CEBPA CEBPA-DT CEBPG ENSG00000270849 LSM14A AC010504.1 WTIP
ZNF30 ENSG00000270876 GRAMD1A ENSG00000269303 LSR USF2 ENSG00000288942 DMKN TMEM147 TMEM147-AS1 AD000090.1 RBM42 COX6B1 IGFLR1 LIN37 HSPB6 PROSER3 APLP1 ENSG00000280194 ENSG00000267786 WDR62 THAP8 TBCB POLR2I ENSG00000279504
CAPNS1 ZFP14 ENSG00000266973 ZNF461 ZNF790 ZNF345 ENSG00000291239 ZFP30 ZNF573 ENSG00000267422 DPF1 YIF1B CATSPERG AC005625.1 PSMD8 MAP4K1 EIF3K HNRNPL SIRT2 NFKBIB ENSG00000269547 GMFG SAMD4B AC011445.2 TIMM50
EID2B AC011500.3 DYRK1B ZNF546 SERTAD1 AC010271.2 COQ8B RAB4B ENSG00000171570 EGLN2 ENSG00000279108 CYP2S1 AXL HNRNPUL1 LOC105372401 B3GNT8 CEACAM21 AC243960.1 MIR6797 CIC PAFAH1B3 PRR19 TMEM145 MIR8077 ZNF575
XRCC1 PINLYP IRGQ ZNF576 SRRM5 PLAUR ZNF283 ZNF45 ZNF155 ZNF225-AS1 ZNF225 ZNF226 AC138470.2 ZNF227 ZNF233 ENSG00000267173 ZNF285 GEMIN7 PPP1R37 ENSG00000267348 NKPD1 ERCC1 SIX5 ENSG00000267395 IRF2BP1
IGFL4 ENSG00000269151 MIR3191 LOC124904731 SLC8A2 SELENOW ELSPBP1 SULT2B1 CA11 FGF21 GYS1 RUVBL2 LIN7B BCL2L12 IRF3 LOC105372435 PTOV1 PTOV1-AS1 MYH14 KCNC3 NR1H2 ENSG00000289950 ZNF841 ZNF616 ZNF83
LOC122539214 ZNF28 ZNF468 ZNF845 ZNF761 TPM3P9 CACNG8 PRPF31 TFPT RPS9 AC245052.1 TNNT1 SHISA7 NAT14 ZNF524 FIZ1 ZNF581 CCDC106 ZNF544 ENSG00000283515 ZNF497 ENSG00000252211 ENSG00000268230 ENSG00000269054 ZNF837
ZNF446 AC012313.7 ZBTB45 CHMP2A TRAPPC12 ENSG00000242136 ADAM17 ENSG00000271855 CYS1 SLC66A3 E2F6 AC012456.2 OSR1 PUM2 AC023137.1 HS1BP3 RPS13P4 ATAD2B UBXN2A SF3B6 FAM228B ADCY3 EFR3B SELENOI ADGRF3
MAPRE3 TMEM214 KHK GTF3C2 GTF3C2-AS2 ZNF512 ENSG00000259080 CCDC121 GPN1 LINC01460 LOC105374378 FOSL2 RNA5SP89 YPEL5 SPAST SLC30A6 SLC30A6-DT TTC27 PRKD3 QPCT CDC42EP3 CYP1B1 CYP1B1-AS1 HNRNPLL MAP4K3
MAP4K3-DT MTA3 KCNG3 AC010883.1 SRBD1 CRIPT PIGF TTC7A MCFD2 CALM2 ENSG00000273269 KCNK12 FBXO11 LOC100506235 SPTBN1 RTN4 CCDC88A BCL11A REL REL-DT PUS10 PEX13 SANBR LOC107985767 ENSG00000289855
ENSG00000289247 COMMD1 UGP2 ENSG00000289943 AC012368.1 ENSG00000232046 PPP3R1 PPP3R1-AS1 LINC01890 NFU1 MXD1 VAX2 ENSG00000277764 NAGK AC007881.3 PAIP2B DYSF SPR CCT7 MOB1A MRPL53 PCGF1 SEMA4F HK2 HK2-DT
TACR1 EVA1A TMSB10 AC022210.2 RETSAT ELMOD3 USP39 REEP1 CD8A RNU2-63P EIF2AK3 EIF2AK3-DT ANKRD20A8P STARD7 ENSG00000204685 TMEM127 CIAO1 KANSL3 CNNM3 ENSG00000289135 SEMA4C ANKRD36 VWA3B AC092675.1 UNC50
COA5 TSGA10 AC079447.1 C2orf15 TXNDC9 AFF3 SLC67A2 TMEM182 ENSG00000233639 GCC2 CCDC138 ENSG00000236307 TMEM87B AC093675.1 ZC3H6 POLR1B CHCHD5 SLC20A1 PAX8-AS1 ACTR3-AS1 DDX18 ENSG00000226856 EN1 DBI C2orf76
PTPN4 RALB GLI2 RNU4ATAC ENSG00000265451 AC023347.1 ENSG00000290113 AC012508.1 AC012508.2 LOC105373604 SFT2D3 UGGT1 ENSG00000289982 RAB6C RAB6C-AS1 VMA22 IMP4 PLEKHB2 LINC03124 GPR39 NCKAP5-AS2 MGAT5 R3HDM1 ZRANB3 CXCR4
SPOPL ENSG00000228043 ZEB2 LYPD6B MMADHC MMADHC-DT NMI NR4A2 PKP4-AS1 TANC1 MARCHF7 AC009961.1 RBMS1 MIR4785 PSMD14 PSMD14-DT FIGN GALNT3 AC009495.3 LOC124900531 SP5 LINC01124 GORASP2 TLK1 METAP1D
PDK1 ENSG00000225205 RAPGEF4 CDCA7 CIRSR SCRN3 ATF2 MIR933 AC096649.1 HOXD13 HOXD8 MTX2 NRAL AC074286.1 MIR6512 AGPS AGPS-DT PRKRA PJVK ENSG00000234595 PDE1A NCKAP1 ZC3H15 ITGAV ZSWIM2
GULP1 WDR75 ENSG00000288866 ASNSD1 ASDURF ENSG00000286165 OSGEPL1 OSGEPL1-AS1 PMS1 ORMDL1 MFSD6 NAB1 AC006460.2 AC006460.1 AC005540.1 STAT1 NABP1 TMEFF2 STK17B CCDC150 ENSG00000282836 GTF3C3 COQ10B SPATS2L SGO2
NIF3L1 PPIL3 NDUFB3 HYCC2 CFLAR CASP8 STRADB TRAK2 BMPR2 AC064836.3 ENSG00000289490 FAM117B ICA1L RAPH1 PARD3B NRP2 INO80D SNORD51 SNORA41 snoZ196 KLF7 MIR7845 CCNYL1 RNU6-360P PLEKHM3
CRYGEP IDH1 IDH1-AS1 ATIC IGFBP2 TNS1 TMBIM1 PNKD ENSG00000288819 CDK5R2 ABCB6 DNPEP GMPPA AC053503.5 CHPF TMEM198 STK11IP ENSG00000231802 RNF228 CT75 ACSL3 MRPL44 COL4A4 COL4A3 MFF
MFF-DT AGFG1 TRIP12 FBXO36 CAB39 COPS7B PDE6D CHRND ENSG00000237126 RNU6-107P UBE2F UBE2F-SCLY HES6 COPS9 GPC1 SOX12 NSFL1C STK35 AL359916.1 ENSG00000289955 ZNF343 ENSG00000256566 EBF4 ENSG00000241690 C20orf141
UBOX5 FASTKD5 SLC4A11 AL109976.1 SPEF1 CDC25B ENSG00000274949 PRNP TMEM230 CDS2 CRLS1 MCM8-AS1 PLCB4 ANKEF1 AL050403.2 SNRPB2 AL034428.1 BFSP1 DSTN AL160411.1 DZANK1 POLR3F RBBP9 CFAP61 CRNKL1
NKX2-2 FOXA2 NXT1 ACSS1 ABHD12 GINS1 AL078587.1 AL078587.2 ENSG00000227195 MIR663A ID1 ENSG00000289875 TPX2 ENSG00000289492 PDRG1 RNA5SP481 AL121583.1 C20orf203 CDK5RAP1 ENSG00000288878 CBFA2T2 PXMP4 RALY RALY-AS1 ENSG00000235214
EIF6 ENSG00000290934 ERGIC3 FER1L4 SPAG4 ROMO1 NFS1 RBM39 ENSG00000289872 AL035420.1 AL035420.3 AAR2 SAMHD1 DHX35 ENSG00000261431 AL023803.3 MAFB MIR3646 PKIG PABPC1L AL021578.1 RNU6ATAC38P CDH22 ELMO2 AL035106.1
DDX27 PTGIS SLC9A8 LINC01273 CEBPB CEBPB-AS1 RIPOR3 BCAS4 ENSG00000228663 ZFP64 AL391097.3 TFAP2C STX16 STX16-NPEPL1 GNAS AL389889.1 PHACTR3 SYCP2 ENSG00000174403 MIR1-1HG ENSG00000273812 ENSG00000289634 SLCO4A1 ENSG00000236527 MIR124-3
ENSG00000222439 BTG3 C21orf91 MIR155 MRPL39 JAM2 ATP5PF GABPA APP APP-DT ADAMTS1 USP16 AF129075.2 ENSG00000156273 KRTAP19-1 HUNK EVA1C ENSG00000223799 IL10RB TMEM50B MIR6501 ENSG00000237945 ENSG00000249209 AP000317.1 ENSG00000288711
CBR1 ENSG00000289001 MORC3 AP000692.2 CLDN14 SIM2 AP000697.1 HLCS-AS1 TTC3 PIGP AP001407.1 ERG PSMG1 AF129408.1 ENSG00000232608 HMGN1 GET1 GET1-SH3BGR SH3BGR PRDM15 ZBTB21 ZNF295-AS1 PDE9A CSTB RRP1
AGPAT3 PFKL AP001062.3 CFAP410 AP001062.2 POFUT2 ENSG00000223768 BX322557.1 COL18A1 LSS MCM3AP-AS1 MCM3AP YBEY PCNT LOC128092249 ENSG00000289511 ENSG00000253481 CECR3 PEX26 AC016027.1 ENSG00000288683 CLTCL1 ENSG00000287146 SEPTIN5 SEPT5-GP1BB
COMT CCDC74BP1 CRKL ENSG00000284060 BCRP2 UBE2L3 SDF2L1 PPIL2 PPM1F ENSG00000224086 ENSG00000230821 ZNF280B PRAME PRAME-AS SMARCB1 ADORA2A LOC124905092 SGSM1 GRK3 GRK3-AS1 Z99774.1 MIATNB ENSG00000275942 ENSG00000276991 MN1
CHEK2 Z93930.2 ZNRF3-AS1 THOC5 NIPSNAP1 NF2 ENSG00000214161 PES1 SLC35E4 OSBP2 SELENOM INPP5J PLA2G3 LIMK2 RFPL2 SLC5A4-AS1 HMGXB4 RBFOX2 ENSG00000237668 C1QTNF6 TRIOBP H1-0 GCAT ANKRD54 MIR658
MICALL1 MAFF CSNK1E GTPBP1 SUN2 DNAL4 NPTXR APOBEC3C ENSG00000284554 APOBEC3D APOBEC3F APOBEC3H TAB1 RPS19BP1 TNRC6B ADSL ENSG00000284431 ENSG00000235513 TEF SHISA8 MCAT TSPO EFCAB6 EFCAB6-DT ENSG00000224856
NUP50 NUP50-DT MIR1249 KIAA0930 SIRAL2 LOC124905134 ENSG00000182257 ENSG00000241990 AL121672.3 GRAMD4 BRD1 ALG12 CRELD2 TUBGCP6 ENSG00000288871 HDAC10 MAPK12 SCO2 CHKB CHKB-DT BHLHE40-AS1 ARL8B LMCD1 SETD5 THUMPD3-AS1
MTMR14 TADA3 ARPC4 ARPC4-TTLL3 JAGN1 IL17RE IL17RC ENSG00000288550 PRRT3-AS1 AC022007.1 SEC13 PPARG TSEN2 HDAC11 HDAC11-AS1 NR2C2 FGD5-AS1 EAF1 METTL6 MIR4270 BTD ANKRD28 RFTN1 SATB1 ENSG00000228956
C11orf98P3 ENSG00000265028 ENSG00000272554 SLC4A7 RBMS3 ZNF860 CMTM6 LINC01811 OXSR1 GORASP1 TTC21A RPSA TRAK1 HIGD1A ENSG00000280571 ZNF852 ZNF35 ZNF501 SACM1L ENSG00000230530 KIF9 KLHL18 CAMP SHISA5 CELSR3
ENSG00000228350 ARIH2 ARIH2OS WDR6 USP4 DAG1 ENSG00000244730 IP6K1 MIR5193 RBM6 TMEM115 CISH DUSP7 TWF2-DT PHF7 BAP1 GNL3 PBRM1 SELENOK ENSG00000289063 WNT5A SPATA12 ARHGEF3 AC097358.2 ENSG00000174840
AC092418.2 ARF4 ENSG00000272146 SLMAP FLNB PXK PDHB FHIT CEP15 PTPRG-AS1 SCAANT1 MITF MIR1284 LOC105377155 ENSG00000270562 ROBO2 RN7SL751P ROBO1 CHMP2B CGGBP1 ZNF654 LOC128031834 PROS1 ENSG00000285635 ENSG00000244153
DCBLD2 AC091212.1 CEP97 CBLB ENSG00000288848 IFT57 PHLDB2 ABHD10 SLC35A5 ATG3 BOC SPICE1 ENSG00000285943 ZDHHC23 AC128687.2 GSK3B GSK3B-DT STXBP5L FAM162A MIR544B SNX4 ALG1L1P MIR6825 MGLL EEFSEC
TMCC1 ATP2C1 MRPL3 LOC105374114 SLCO2A1 AMOTL2 EPHB1 AC016931.1 MSL2 SLC35G2 ENSG00000249407 DZIP1L PIK3CB COPB2 COPB2-DT CLSTN2 SLC25A36 XRN1 PLS1 TRPC1 DIPK2A GYG1 COMMD2 SERP1 SELENOT
ERICH6 ERICH6-AS1 MED12L MBNL1-AS1 P2RY1 RAP2B AC117394.2 ENSG00000289885 SLC33A1 ENSG00000284952 LOC105374174 TIPARP LINC00886 IQCJ-SCHIP1 PDCD10 SERPINI1 ENSG00000241383 TNIK ENSG00000279673 FNDC3B NCEH1 AC108667.2 LINC02015 CCDC39-AS1 CCDC39
SOX2-OT ENSG00000276074 AC084211.1 AC083801.2 MCCC1 YEATS2 ABCF3 ALG3 EEF1AKMT4 EEF1AKMT4-ECE2 CAMK2N2 FAM131A POLR2H SENP2 ENSG00000283390 EIF4A2 AC112907.3 GMNC FGF12-AS2 CPN2 ATP13A3 PPP1R2 AC069213.1 RNU7-18P NCBP2
NCBP2AS2 MELTF-AS1 DLG1-AS1 RUBCN IDUA ENSG00000273179 MAEA UVSSA TACC3 TMEM129 NELFA NICOL1 POLN TNIP2 ENSG00000249673 FAM86EP ENSG00000253917 TMEM128 ENSG00000289032 ENSG00000237170 STK32B BLOC1S4 SLC2A9-AS1 WDR1 RNA5SP155
ENSG00000250634 FBXL5 QDPR NCAPG DCAF16 ATP5MGP3 SEPSECS ENSG00000281501 PCDH7 ENSG00000286596 ARAP2 ARAP2-AS1 PGM2 AC098680.2 ENSG00000248227 UBE2K AC108050.1 AC105389.1 ATP8A1 ENSG00000260519 ATP10D ENSG00000286294 OCIAD1 DANCR LOC107986281
MIR4449 AC104066.4 COMMD5P1 LNX1 CLOCK ENSG00000272969 CRACD HOPX REST NOA1 ENSG00000250384 RNU6-784P DCK RASSF6 CXCL8 CXCL1 PARM1 ODAPH NAAA ENSG00000242727 CNOT6L ENSG00000289379 MRPL1 PAQR3 ENSG00000249307
ANTXR2 FGF5 AC124016.2 TMEM150C MIR575 PLAC8 COQ2 GPAT3 CDS1 WDFY3 WDFY3-AS2 MAPK10 PTPN13 SPP1 PPM1K PPM1K-DT PYURF PIGY PIGY-DT HERC3 FAM13A UNC5C ENSG00000271474 STPG2 MTTP
TRMT10A PPP3CA PPP3CA-DT MANBA SLC9B1 DKK2 SGMS2 LEF1-AS1 ETNPPL CASP6 PLA2G12A NEUROG2-AS1 NDST3 PRSS12 ENSG00000291201 BLTP1 SPRY1 ENSG00000251526 LINC01091 ANKRD50 FAT4 HSPA4L PLK4 LOC101927259 AC078850.2
SCLT1 C4orf33 ELF2 ENSG00000288785 ENSG00000290022 ENSG00000196951 CLGN TBC1D9 ENSG00000273472 IL15 ENSG00000248924 ENSG00000151611 ENSG00000288998 POU4F2 EDNRA ARHGAP10 MIR4799 LRBA-AS1 GUCY1A1 GUCY1B1 GLRB TMA16 DDX60 SH3RF1 ENSG00000198948
FBXO8 CEP44 AC108169.1 MIR1305 CASP3 PRIMPOL CENPU AC084871.1 ACSL1 MTNR1A ENSG00000272297 FRG1 FRG1-DT ENSG00000248925 PDCD6 PDCD6-AHRR AC116351.2 ENSG00000188002 SDHAP3 IRX4 ENSG00000249116 ADAMTS16 ADAMTS16-DT ICE1 ICE1-DT
TENT4A ENSG00000271980 LINC02212 DAP-DT OTULINL RETREG1 RETREG1-AS1 AC022113.1 MYO10 AC022447.2 GOLPH3 ENSG00000272086 SUB1 TTC23L TTC23L-AS1 BRIX1 DNAJC21 SPEF2 UGT3A2 SKP2 LMBRD2 NADK2 NUP155 WDR70 EGFLAM-AS1
RICTOR RPL37 CARD6 ENSG00000248668 FBXO4 GHR ANXA2R-AS1 ZBTB35 NIM1K PAIP1 PARP8 ENSG00000289056 PELO ITGA1 ENSG00000249069 HSPB3 ENSG00000280159 ESM1 CDC20B MIR449C MTREX DHX29 PLPP1 ANKRD55-AS1 ELOVL7
CENPK PPWD1 SREK1 AC025442.1 TILRLS KGD4 AK6 RAD17 TAF9 GTF2H2C BDP1 MAP1B ENSG00000285804 FOXD1 HEXB ENC1 NSA2 GFM2 ANKRD31 POC5 SV2C IQGAP2 AGGF1 ENSG00000285000 TBCA
TENT2 FAM151B FAM151B-DT MSH3 DHFR RASA1 TMEM161B TMEM161B-DT MEF2C-AS2 ADGRV1 NR2F1 ARSK SKIC3 RFESD AC008840.1 GLRX GGCTP1 ENSG00000250362 ELL2 AC104123.1 PCSK1 CHD1 LOC100289230 FAM174A FAM174A-DT
SLCO4C1 ENSG00000251026 ENSG00000272523 ENSG00000289260 PJA2 STARD4 STARD4-AS1 NREP ENSG00000224032 SNORA13 MCC COMMD10 ENSG00000271918 SRFBP1 SNCAIP-AS2 SNCAIP-AS3 AC113398.2 ZNF608 ENSG00000248752 LMNB1 LMNB1-DT CDC42SE2 RAPGEF6 ACSL6 ENSG00000231585
ENSG00000281938 SLC22A4 RAD50 SEPTIN8 SOWAHA GDF9 UQCRQ AFF4 AFF4-DT HSPA4 ENSG00000279691 AC113410.4 VDAC1 AC008608.2 SKP1 C5orf24 PCBD2 ENSG00000279799 PITX1 AC008406.3 MACROH2A1 NEUROG1 IL9 ENSG00000164616 TRPC7
HNRNPA0 AC106791.2 ENSG00000287067 NPY6R PKD2L2 ENSG00000250159 NME5 KDM3B CTNNA1-AS1 H3P25 PSD2-AS1 PURA SRA1 WDR55 VTRNA1-1 ENSG00000292256 VTRNA1-2 VTRNA1-3 PCDHAC1 DELE1 RNF14 SPRY4 LINC01844 NR3C1 YIPF5
KCTD16 SH3RF2 GRXCR2 LARS1 TCERG1 SPINK13 CSNK1A1 PPARGC1B ENSG00000253852 SYNPO RBM22 DCTN4 IRGM TNIP1 ENSG00000289970 ANXA6 AC008641.1 SLC36A1 G3BP1 ATOX1 MFAP3 FAM114A2 LARP1 MRPL22 HAVCR2
MED7 AC025437.3 EBF1 LINC02202 TTC1 SLU7 LINC02159 MAT2B FBLL1 LCP2 LOC100128059 LINC01366 TLX3 FBXW11 ENSG00000288799 STK10 LINC01944 NEURL1B LOC105377730 ENSG00000289170 BNIP1 ENSG00000253172 STC2 NSG2 LINC01411
MSX2 SFXN1 CPLX2 CEP192P1 SIMC1 TSPAN17 ZNF346 MXD3 ENSG00000248996 PDLIM7 DDX41 NHP2 ENSG00000289726 RUFY1 HNRNPH1 MGAT4B TRIM52 ENSG00000248275 DUSP22 ENSG00000287265 GMDS GMDS-DT LINC02521 LINC01600 MYLK4
SERPINB6 NQO2 NQO2-AS1 AL031963.1 SLC22A23 ENSG00000270504 TGILR PRP4K AL138831.1 PPP1R3G AL031123.2 RIOK1 CAGE1 ENSG00000217746 EEF1E1 LOC105374910 ENSG00000265818 GCNT2 TMEM14C SYCP2L AL022724.2 AL157373.2 SIRT5 MCUR1 JARID2
JARID2-AS1 ATXN1 ENSG00000229931 CAP2 FAM8A1 LNC-LBCS MBOAT1 ENSG00000227803 CDKAL1 LOC105374971 RNU6-391P ALDH5A1 KIAA0319 TDP2 ACOT13 CARMIL1 H3C1 H4C1 H1-2 H1-3 LOC101928743 GUSBP2 ZNF184 AL021918.5 LINC01012
ENSG00000217862 AL358933.1 ZSCAN16-AS1 ZSCAN9 PGBD1 ENSG00000273712 ENSG00000225173 PPP1R11 LOC124900227 TRIM26 MRPS18B PPP1R10 MDC1 TUBB FLOT1 ENSG00000272273 IER3 VARS2 TCF19 CCHCR1 MICA MICB MICB-DT APOM BAG6
C6orf47 ENSG00000263020 LY6G6C DDAH2 VWA7 SKIC2 NELFE WHR1 DXO FKBPL PPT2 PPT2-EGFL8 LOC100507547 ENSG00000285085 TAP2 ENSG00000250264 HLA-DMB RPL32P1 HLA-DPA1 ENSG00000289975 RGL2 ENSG00000289100 TAPBP ZBTB22 CUTA
BAK1 SMIM29 SMIM29-AS1 ZNF76 FKBP5 SRPK1 PPIL1 TBC1D22B TMEM217 TMEM217B RNF8 RNVU1-33 BTBD9 KIF6 LRFN2 LINC01276 ENSG00000124593 PRICKLE4 TOMM6 USP49 CCND3 TAF8 BICRAL PEX39 RRP36
CUL9 ABCC10 AL355802.3 MAD2L1BP GTPBP2 TMEM63B MRPL14 HSP90AB1 SLC35B2 AARS2 CLIC5 ENPP5 ENSG00000236164 ADGRF4 OPN5 TRAM2 TRAM2-AS1 CILK1 LINC01564 AL033384.2 HCRTR2 HMGCLL1 ZNF451 ENSG00000226803 PRIM2
OGFRL1 KCNQ5 ENSG00000285844 RPS6P8 SLC17A5 PHIP AL356776.2 LCA5 AL391840.3 SH3BGRL2 IBTK TPBG SNAP91 SNX14 SYNCRIP ENSG00000271793 RNU4-72P CGA ZNF292 LOC124901355 CNR1 GABRR2 LYRM2 ENSG00000287789 PNISR
ENSG00000228506 TSTD3P CCNC LOC105377918 ENSG00000218173 HACE1 PRDM1 CRYBG1 AL356859.1 RTN4IP1 QRSL1 ENSG00000289020 MTRES1 OSTM1 NR2E1 ARMC2 SESN1 CEP57L1 ZBTB24 ZBTB24-DT AMD1 GTF3C6 SLC16A10 FYN FYN-DT
LINC02541 HS3ST5 NT5DC1 LOC124901385 GOPC NUS1 ENSG00000289372 SLC35F1 ENSG00000277408 LOC124901391 SMPDL3A NKAIN2 TPD52L1 NCOA7 L3MBTL3 EPB41L2 AKAP7 LINC01013 ENSG00000280155 SLC18B1 RPS12 EYA4 TBPL1 LOC128092253 MTFR2
NHEG1 LOC124900217 REPS1 ENSG00000234147 HIVEP2 ENSG00000232618 LTV1 PLAGL1 SF3B5 STX11 UTRN EPM2A AL023806.1 SHPRH ENSG00000289851 STXBP5 STXBP5-AS1 SASH1 UST LOC645967 RAET1L PPP1R14C AL450344.3 AKAP12 SYNE1-AS1
SYNE1 CNKSR3 LOC101928868 TFB1M MIR4466 TMEM242 ENSG00000271040 AL360169.2 LOC124901447 RN7SL173P DYNLT1 AL627422.2 LINC02901 SOD2 WTAP MRPL18 TCP1 AL590302.1 TBXT LNCDAT MPC1 ENSG00000261420 RNASET2 PSMB1 TBP
PDCD2 AC093627.3 PDGFA-DT SUN1 ADAP1 PSMG3 PSMG3-AS1 ELFN1-AS1 ENSG00000188365 AC093620.1 TNRC18 AC092171.4 ENSG00000273084 RNF216 ENSG00000235944 ENSG00000291099 CYTH3 RAC1 DAGLB INTS15 RPA3 UMAD1 ENSG00000283549 THSD7A ETV1
ANKMY2 BZW2 ITGB8 SP8 CDCA7L IL6-AS1 SNHG26 RPS2P32 PALS2 SNX10 SKAP2 ENSG00000276771 HOXA4 HOXA3 ENSG00000272801 ENSG00000273433 MIR196B HOXA13 ENSG00000243766 ENSG00000276609 HIBADH CREB5 CPVL PRR15 ENSG00000223813
FKBP9 SEPTIN7 SEPTIN7-DT POU6F2-AS1 ENSG00000188185 CDK13 ENSG00000259826 STK17A COA1 ENSG00000241057 MIR6838 DDX56 OGDH PURB AC004854.2 FIGNL1 ENSG00000290114 SUMF2 ZNF107 ZNF138 ZNF273 ERV3-1 ENSG00000289108 ZNF92 ENSG00000289177
GTF2IRD1P1 CT66 EIF4H ENSG00000289059 PTPN12 SEMA3A SEMA3D ABCB4 ABCB1 ADAM22 FZD1 AKAP9 ANKIB1 KRIT1 ENSG00000285953 ENSG00000289027 FAM133B SAMD9 VPS50 CASD1 SGCE PDK4 ENSG00000231170 DYNC1I1 DLX6
BHLHA15 TECPR1 ZNF655 ENSG00000272647 CYP3A5 ZNF3 LAMTOR4 ENSG00000288976 TRAPPC14 GAL3ST4 PMS2P1 ENSG00000272752 ENSG00000290682 ZCWPW1 MEPCE PPP1R35 PPP1R35-AS1 ENSG00000184414 ENSG00000289886 PCOLCE-AS1 SLC12A9 SLC12A9-AS1 TRIM56 FIS1 CUX1
SH2B2 MIR4467 POLR2J3-UPK3BL2 POLR2J3 ENSG00000224415 SYPL1 NAMPT NAMPT-AS1 CTB-30L5.1 BCAP29 AC004839.2 ENSG00000233705 DNAJB9 THAP5 DOCK4 ZNF277 SAMTOR SMIM30 ENSG00000289630 FOXP2 TES ENSG00000279086 LSM8 TSPAN12 ING3
WNT16 FEZF1 FEZF1-AS1 WASL WASL-DT GRM8 ZNF800 ARF5 METTL2B IMP3P2 ATP6V1F FLNC-AS1 KCP TNPO3 TPI1P2 AHCYL2 LOC105375501 ENSG00000290319 KLHDC10 LOC101928782 EXOC4 ENSG00000290805 CNOT4 CREB3L2 ZC3HAV1
LUC7L2 FMC1 FMC1-LUC7L2 KDM7A KDM7A-DT MKRN1 NDUFB2 NDUFB2-AS1 TCAF1 ENSG00000286171 AC073140.2 PDIA4 ZNF786 ZNF212 ZNF767P ZNF862 ABCB8 AC010973.1 GBX1 CHPF2 LINC01003 ENSG00000214106 AC099552.5 RBM33 RBM33-DT
AC009403.2 LMBR1 MNX1 ENSG00000243479 DNAJB6 PTPRN2 ESYT2 AF067845.5 MCPH1 MCPH1-DT GS1-24F4.2 XKR5 CLDN23 MFHAS1 ENSG00000270966 ERI1 PPP1R3B MSRA ENSG00000260093 AC034111.2 RP1L1 TDH-AS1 ENSG00000269954 GATA4 TRMT9B
MICU3 ENSG00000289225 VPS37A CNOT7 SLC7A2 PDGFRL MTUS1-DT ASAH1 ENSG00000245281 LOC124900256 CSGALNACT1-AS1 INTS10 LPL CHILL1 CHMP7 R3HCC1 NEFL ENSG00000253832 AC091185.1 DPYSL2 MIR4288 DUSP4 ENSG00000285601 LEPROTL1 ENSG00000289334
GTF2E2 GSR POFUT3 AC124067.4 ENSG00000253181 BRF2 EIF4EBP1 AP006545.3 GINS4 GPAT4 ENSG00000253133 ANK1 ENSG00000289514 KAT6A AP3M2 AC103724.3 POLB SLC20A2 SMIM19 RNF170 HOOK3 MIR4469 FNTA HGSNAT ENSG00000253330
MCM4 PRKDC SNAI2 ENSG00000288761 ATP6V1H TGS1 TMEM68 AC068389.1 AC022182.1 ASPH MIR4470 MTFR1 MYBL1 ARFGEF1 ARFGEF1-DT CPA6 SLCO5A1 SLCO5A1-AS1 TRAM1 LACTB2-AS1 LACTB2 XKR9 ENSG00000285579 ELOC CRISPLD1
CASC9 HNF4G ZFHX4 ZFHX4-AS1 PKIA HEY1 MRPS28 TPD52 RPS5P5 RNU6-1213P ZBTB10 ENSG00000253677 IMPA1 SNX16 LINC02235 LRRCC1 E2F5 AC011773.1 ENSG00000260493 RBIS OSGIN2 RUNX1T1 MIR378D2HG MIR378D2 INTS8
NDUFAF6 CCNE2 SDC2 OSR2 AC016877.3 VPS13B-DT VPS13B POLR2K PABPC1 ENSG00000253669 AC025370.1 ENSG00000251003 AP000428.1 NUDCD1 ENY2 EXT1 DEPTOR ENSG00000245330 RNA5SP277 MTBP MRPL13 ZHX2 DERL1 NSMCE2 WASHC5
ENSG00000253111 CASC11 PVT1 ENSG00000278324 LINC02912 ENSG00000253720 ENSG00000200304 NDRG1 TRAPPC9 ENSG00000253266 PTP4A3 LY6K LY6E ENSG00000247317 ENSG00000250115 GLI4 ZNF696 ENSG00000254812 PLEC VPS28 SLC33A2 RN7SL395P SMARCA2 PUM3 ENSG00000289552
SLC1A1 RCL1 RIC1 INCR1 RANBP6 PTPRD AL162386.2 MPDZ ENSG00000289185 NFIB FREM1 ENSG00000291185 TTC39B PSIP1 BNC2 SAXO1 RRAGA DENND4C SLC24A2 AL158077.2 DMRTA1 RIGI DNAJA1 APTX NFX1
AQP3 UBE2R2 MYORG DNAI1 FAM219A STOML2 ATOSB UNC13B RUSC2 CCDC107 RMRP TPM2 SPAG8 HRCT1 CLTA ZCCHC7 LOC105376034 POLR1E DCAF10 FRG1HP ANKRD20A3P ENSG00000290971 KLF9 ABHD17B C9orf85
ZFAND5 ENSG00000288865 TRPM6 PCSK5 GNAQ PSAT1 LNCARSR UBQLN1 UBQLN1-AS1 NTRK2 AGTPBP1 AL353743.2 KIF27P2 NAA35 TUT7 GAS1 CDK20 ENSG00000227638 MIR4289 MIR3153 SECISBP2 LINC01508 DIRAS2 AUH IPPK
BICD2 AOPEP AL157936.1 ERCC6L2-AS1 ERCC6L2 AL133477.2 AL133477.3 CTSV TDRD7 AL512590.3 PTCSC2 FOXE1 TRMO AL499604.1 NANS TBC1D2 GABBR2 GALNT12 LOC124902229 NR4A3 SLC44A1 FSD1L TXN RNU6-1039P PTBP3
ENSG00000285115 POLE3 C9orf43 RGS3 AL138895.1 TNC RBM18 MRRF PDCL RC3H2 ZBTB26 MIR181A2HG NR6A1 WDR38 ARPC5L ENSG00000289285 SCAI RABEPK RN7SL30P ENSG00000214761 ENSG00000229582 SLC25A25 CERCAM GLE1 SPTAN1
LOC101929270 PKN3 ZER1 TBC1D13 SPOUT1 CRAT LINC01503 TOR1B C9orf78 USP20 ENSG00000224988 FIBCD1 AL157938.4 ENSG00000289000 AL160271.2 MED27 TTF1 GTF3C4 DDX31 SNORD36C VAV2 RXRA MIR4669 COL5A1 MRPS2
PIERCE1 CAMSAP1 ENSG00000238058 UBAC1 NACC2 CCDC187 NOTCH1 NALT1 MIR4674 LCN15 ENSG00000272679 ENSG00000273066 LRRC26 MIR3621 SSNA1 ANAPC2 TPRN BX255925.4 EXD3 NOXA1 NSMF ARRDC1 ENSG00000283411 GTPBP6 CRLF2
CSF2RA SLC25A6 TCEANC GPM6B SYAP1 PPEF1 PDHA1 SH3KBP1 RPS6KA3 CXorf58 APOO PDK3 POLA1 TAB3 DYNLT3 SYTL5 AC092268.2 USP9X MAOA NDP-AS1 RPSAP61 SLC9A7 NDUFB11 RBM10 UBA1
USP11 ENSG00000188459 WDR13 PQBP1 TIMM17B PIM2 PLP2 USP27X-DT USP27X CLCN5 NUDT10 IQSEC2 SMC1A RIBC1 VCF2 MTCO1P52 ENSG00000231947 LINC01278 ARHGEF9 LOC128031833 LAS1L AR PJA1 GDPD2 DLG3
SNX12 TAF1 PIN4 PHKA1 NAP1L2 XIST ENSG00000277577 ENSG00000291306 RPS6KA6 FAM133A NAP1L3 DIAPH2 TCEAL9 TCEAL4 TMSB15B ENSG00000231728 ENSG00000288597 ENSG00000289923 NCBP2L MID2 COL4A5 COL4A6 PLS3-AS1 KLHL13 IL13RA1
ZCCHC12 RPL39 LOC107985694 UPF3B NKAP ENSG00000282933 ENSG00000101883 NKAPP1 TMEM255A ENSG00000237331 AIFM1 AL139234.1 ZNF280C SLC25A14 AGKP2 MBNL3 GPC4 GPC3-AS1 SMIM10 RTL8C RTL8A ZNF449 ZNF75D MMGT1 SLC9A6
FGF13 FGF13-AS1 MCF2 ENSG00000176289 AC244197.2 EOLA1 ENSG00000241489 MPP1
